# lipid hydrolysis regulation variant

Organism: Caenorhabditis elegans
Source: WormBase phenotype annotations

Variations in the process that modulates the frequency, rate, or extent of the chemical reactions and pathways resulting in the breakdown of lipids, compared to control.

Genes whose perturbation gives this phenotype (4):
- hsp-4 (Endoplasmic reticulum chaperone BiP homolog;Heat shock 70 kDa protein D): (allele) WBPaper00033126
- ire-1 (Serine/threonine-protein kinase;non-specific serine/threonine protein kinase): (allele) WBPaper00033126
- dhs-28 (Ketoreductase domain-containing protein): (allele) WBPaper00035972
- spp-10 (Saposin B-type domain-containing protein): (allele) WBPaper00066674

Identifier: WBPhenotype:0001844
Parent terms: is a lipid metabolism variant
